Organism: Homo sapiens
Source: Probes & Drugs

Targets (5):
- KCNH2 (potassium voltage-gated channel subfamily H member 2): cellular pActivity 4.11
- OPRD1 (opioid receptor delta 1): agonist; biochemical pActivity 9.08; cellular pActivity 8.39; drug target
- OPRM1 (opioid receptor mu 1): agonist; biochemical pActivity 7.49
- OPRK1 (opioid receptor kappa 1): agonist; biochemical pActivity 7.43
- MRGPRX2 (MAS related GPR family member X2): cellular pActivity 5.29

Compound: ADL-5859
